GO term: response to L-glutamine
Species: Rattus norvegicus
Database: Gene Ontology annotations
Description: Any process that results in a change in state or activity of a cell or an organism (in terms of movement, secretion, enzyme production, gene expression, etc.) as a result of a L-glutamine stimulus.
Identifier: GO:1904844
Parent terms: is a response to amino acid; is a response to nitrogen compound; is a response to oxygen-containing compound
Child terms with annotated genes: cellular response to L-glutamine (4)
Aspect: biological process
Evidence codes: IDA direct assay

Genes annotated directly (1):
- Nqo1 (NAD(P)H quinone dehydrogenase 1): involved in, IDA PMID:30967905

Further genes annotated to more specific terms (4):
Cyba, Cybb, Hsf1, Prkn
